# pharyngeal muscle

Organism: Homo sapiens
Source: Harmonizome dataset TISSUES Text-mining Tissue Protein Expression Evidence Scores
Set type: tissue
Association: protein-tissue associations from automated text-mining of biomedical literature
Measurement: association by text-mining

The muscular coat of the pharynx, consisting of The three constrictor muscles and the stylopharyngeal, salpingopharyngeal, and palatopharyngeal muscles. (BRENDA Tissue and Enzyme Source Ontology, BTO_0001048)

Genes (67):
- PABPN1 (poly(A) binding protein nuclear 1)
- NKX2-5 (NK2 homeobox 5)
- OR5AC2 (olfactory receptor family 5 subfamily AC member 2)
- MYOD1 (myogenic differentiation 1)
- PHF12 (PHD finger protein 12)
- TRIM15 (tripartite motif containing 15)
- TRIM10 (tripartite motif containing 10)
- TMTC1 (transmembrane O-mannosyltransferase targeting cadherins 1)
- TRIM26 (tripartite motif containing 26)
- MNX1 (motor neuron and pancreas homeobox 1)
- OBSCN (obscurin, cytoskeletal calmodulin and titin-interacting RhoGEF)
- ATOX1 (antioxidant 1 copper chaperone)
- OSBP (oxysterol binding protein)
- TBX1 (T-box transcription factor 1)
- FXYD3 (FXYD domain containing ion transport regulator 3)
- EBF1 (EBF transcription factor 1)
- GNAQ (G protein subunit alpha q)
- LAX1 (lymphocyte transmembrane adaptor 1)
- MIR100 (microRNA 100)
- KCNE3 (potassium voltage-gated channel subfamily E regulatory subunit 3)
- KIN (Kin17 DNA and RNA binding protein)
- MYH2 (myosin heavy chain 2)
- KCNE2 (potassium voltage-gated channel subfamily E regulatory subunit 2)
- SKI (SKI proto-oncogene)
- ATP6AP1 (ATPase H+ transporting accessory protein 1)
- OMD (osteomodulin)
- ELL (elongation factor for RNA polymerase II)
- MYF5 (myogenic factor 5)
- TBX2 (T-box transcription factor 2)
- MLC1 (modulator of VRAC current 1)
- CHRNA4 (cholinergic receptor nicotinic alpha 4 subunit)
- PDIA3 (protein disulfide isomerase family A member 3)
- LDHAL6A (lactate dehydrogenase A like 6A)
- MYRF (myelin regulatory factor)
- S100P (S100 calcium binding protein P)
- LGALS4 (galectin 4)
- KCNJ12 (potassium inwardly rectifying channel subfamily J member 12)
- PROK2 (prokineticin 2)
- KCNE1 (potassium voltage-gated channel subfamily E regulatory subunit 1)
- IL32 (interleukin 32)
- LAMA2 (laminin subunit alpha 2)
- MYF6 (myogenic factor 6)
- PF4 (platelet factor 4)
- LDHB (lactate dehydrogenase B)
- CS (citrate synthase)
- ARG1 (arginase 1)
- TPM1 (tropomyosin 1)
- DNASE1 (deoxyribonuclease 1)
- PAX7 (paired box 7)
- TRPV4 (transient receptor potential cation channel subfamily V member 4)
- CSK (C-terminal Src kinase)
- HDAC2 (histone deacetylase 2)
- LARS1 (leucyl-tRNA synthetase 1)
- MMP10 (matrix metallopeptidase 10)
- PAX3 (paired box 3)
- STX1A (syntaxin 1A)
- LDHA (lactate dehydrogenase A)
- ISL1 (ISL LIM homeobox 1)
- MARCHF7 (membrane associated ring-CH-type finger 7)
- KCNMA1 (potassium calcium-activated channel subfamily M alpha 1)
- VCAN (versican)
- SDC2 (syndecan 2)
- MECOM (MDS1 and EVI1 complex locus)
- KLF10 (KLF transcription factor 10)
- CAMP (cathelicidin antimicrobial peptide)
- PXN (paxillin)
- SPARC (secreted protein acidic and cysteine rich)
